# hereditary mixed polyposis syndrome 1

Organism: Homo sapiens
Source: Rat Genome Database disease ontology annotations
Evidence codes: IAGP association of genotype and phenotype

A hereditary mixed polyposis syndrome that has material basis in heterozygous duplication of a region on chromosome 15q15.3-q22.1.

Genes annotated directly (3):
- BRCA1 (BRCA1 DNA repair associated): IAGP from ClinVar
- BRCA2 (BRCA2 DNA repair associated): IAGP from ClinVar; IAGP from ClinVar PMID:25741868
- CTNNA1 (catenin alpha 1): IAGP from ClinVar; IAGP from ClinVar PMID:28492532

Identifier: DOID:0111685
Synonyms: chromosome 15q13-q14 duplication syndrome, 40-KB; CRAC1; HMPS1
Parent terms: is a chromosomal duplication syndrome; is a hereditary mixed polyposis syndrome
